Organism: Mus musculus
Source: miEAA, miRWalk Organs mature

microRNAs (1):
mmu-miR-223-3p

microRNA set: Killer Cells Natural
